Organism: Pseudomonas aeruginosa PAO1
Source: Gene Ontology annotations
Aspect: molecular function
Evidence codes: IBA biological aspect of ancestor

Genes annotated directly (2):
- PA1549 (cation-transporting P-type ATPase): enables, IBA
- PA3920 (metal transporting P-type ATPase): enables, IBA

GO term: P-type monovalent copper transporter activity
Enables the transfer of a solute or solutes from one side of a membrane to the other according to the reaction: ATP + H2O + Cu+(in) = ADP + phosphate + Cu+(out).
Identifier: GO:0140581
Parent terms: is a copper ion transmembrane transporter activity; is a P-type ion transporter activity; is a ATPase-coupled monoatomic cation transmembrane transporter activity
